# N-acetylneuraminate catabolic process

Organism: Danio rerio
Source: Gene Ontology annotations
Aspect: biological process
Evidence codes: IBA biological aspect of ancestor; IEA electronic annotation; IMP mutant phenotype; ISS sequence or structural similarity

The chemical reactions and pathways resulting in the breakdown of N-acetylneuraminate, the anion of 5-(acetylamino)-3,5-dideoxy-D-glycero-D-galacto-non-3-ulosonic acid.

Genes annotated directly (4):
- npl (N-acetylneuraminate pyruvate lyase (dihydrodipicolinate synthase)): acts upstream of or within, IMP PMID:30568043 | involved in, ISS; IBA; IEA
- gnpda2 (glucosamine-6-phosphate deaminase 2): involved in, IBA
- amdhd2 (amidohydrolase domain containing 2): involved in, IEA
- renbp (renin binding protein): involved in, IEA

Identifier: GO:0019262
Synonyms: N-acetylneuraminate breakdown; N-acetylneuraminate catabolism; N-acetylneuraminate degradation
Parent terms: is a N-acetylneuraminate metabolic process; is a amino sugar catabolic process; is a carboxylic acid catabolic process
